TL.aa
Caenorhabditis elegans, Alliance of Genome Resources curated wild-type expression

Anterior daughter cell of TL.a, fuses into postembryonic large hypodermal syncytium.

Identifier: WBbt:0006998
Parent terms: is a post-embryonic cell; is a hyp7 precursor cell

Genes expressed here (2):
- lin-17 (Frizzled-4): (Nematoda Life Stage, in situ reporter) PMID:16631156
- psa-3 (Transcriptional coregulator psa-3): (Nematoda Life Stage, in situ reporter) PMID:16824957
